Organism: Homo sapiens
Source: Enrichr library GWAS Catalog 2025
Set type: genes mapped to variants associated with a trait
Resource: https://www.ebi.ac.uk/gwas

Genes (66):
- AFF3 (ALF transcription elongation factor 3)
- AMIGO3 (adhesion molecule with Ig like domain 3)
- AMT (aminomethyltransferase)
- AMZ2 (archaelysin family metallopeptidase 2)
- APEH (acylaminoacyl-peptide hydrolase)
- ARHGEF38 (Rho guanine nucleotide exchange factor 38)
- ARSG (arylsulfatase G)
- ASNS (asparagine synthetase (glutamine-hydrolyzing))
- ATAD2B (ATPase family AAA domain containing 2B)
- BARHL2 (BarH like homeobox 2)
- BPTF (bromodomain PHD finger transcription factor)
- BSN (bassoon presynaptic cytomatrix protein)
- CAMKV (CaM kinase like vesicle associated)
- CD47 (CD47 molecule)
- CDHR4 (cadherin related family member 4)
- CHST10 (carbohydrate sulfotransferase 10)
- COQ3 (coenzyme Q3, methyltransferase)
- DAG1 (dystroglycan 1)
- EHBP1 (EH domain binding protein 1)
- FAXC (failed axon connections homolog, metaxin like GST domain containing)
- FBXL4 (F-box and leucine rich repeat protein 4)
- GMPPB (GDP-mannose pyrophosphorylase B)
- HHLA2 (HHLA2 member of B7 family)
- IFT57 (intraflagellar transport 57)
- INKA1 (inka box actin regulator 1)
- IP6K1 (inositol hexakisphosphate kinase 1)
- KLHL29 (kelch like family member 29)
- KMT2E (lysine methyltransferase 2E (inactive))
- KPNA2 (karyopherin subunit alpha 2)
- LHFPL3 (LHFPL tetraspan subfamily member 3)
- LONRF2 (LON peptidase N-terminal domain and ring finger 2)
- LRRN2 (leucine rich repeat neuronal 2)
- MDM4 (MDM4 regulator of p53)
- MEF2C (myocyte enhancer factor 2C)
- MON1A (MON1 vesicular trafficking associated A)
- MST1 (macrophage stimulating 1)
- MST1R (macrophage stimulating 1 receptor)
- MYH15 (myosin heavy chain 15)
- NFASC (neurofascin)
- NFIA (nuclear factor I A)
- NICN1 (nicolin 1, tubulin polyglutamylase complex subunit)
- NMS (neuromedin S)
- OCM2 (oncomodulin 2)
- OTX1 (orthodenticle homeobox 1)
- PCDH17 (protocadherin 17)
- PIK3C2B (phosphatidylinositol-4-phosphate 3-kinase catalytic subunit type 2 beta)
- PLEKHA6 (pleckstrin homology domain containing A6)
- POU3F2 (POU class 3 homeobox 2)
- PPA2 (inorganic pyrophosphatase 2)
- PPP1R15B (protein phosphatase 1 regulatory subunit 15B)
- RBM6 (RNA binding motif protein 6)
- RHOA (ras homolog family member A)
- RNF123 (ring finger protein 123)
- SLC16A6 (solute carrier family 16 member 6)
- SRPK2 (SRSF protein kinase 2)
- TAC1 (tachykinin precursor 1)
- TCF4 (transcription factor 4)
- TCTA (T cell leukemia translocation altered)
- TENM2 (teneurin transmembrane protein 2)
- TET2 (tet methylcytosine dioxygenase 2)
- TNKS (tankyrase)
- TRAIP (TRAF interacting protein)
- UBA7 (ubiquitin like modifier activating enzyme 7)
- UBXN2A (UBX domain protein 2A)
- WDPCP (WD repeat containing planar cell polarity effector)
- WWC1 (WW and C2 domain containing 1)

Set: REGULAR ATTENDANCE AT A RELIGIOUS GROUP
